Organism: Mus musculus
Source: miEAA, miRTarBase mature

microRNAs (5):
mmu-miR-466d-5p mmu-miR-466i-5p mmu-miR-466k mmu-miR-466l-5p mmu-miR-466n-5p

microRNA set: Unc13b
